proton transmembrane transport
Aspergillus nidulans FGSC A4, Gene Ontology annotations

The directed movement of a proton across a membrane.

Identifier: GO:1902600
Synonyms: hydrogen ion transmembrane transport; hydrogen transmembrane transport
Parent terms: is a monoatomic cation transmembrane transport
Child terms with annotated genes: energy coupled proton transmembrane transport, against electrochemical gradient (4); proton export across plasma membrane (7)
Aspect: biological process
Evidence codes: IBA biological aspect of ancestor; IEA electronic annotation; ISA sequence alignment

Genes annotated directly (4):
- ANIA_01022 (uncharacterized protein): involved in, IBA
- ANIA_04859 (H(+)-exporting P2-type ATPase pmaA): involved in, IBA | acts upstream of or within, ISA PMID:9680959
- ANIA_00318 (plasma-membrane proton-efflux P-type ATPase): involved in, IBA
- ANIA_11332 (uncharacterized protein): involved in, IBA

Genes annotated directly: involved in, IEA (149):
- ANIA_00110 (H(+)-transporting V1 sector ATPase subunit D)
- ANIA_00233 (putative MFS sugar transporter)
- ANIA_00250 (xylose transporter xtrD)
- ANIA_00357 (ubiquinol--cytochrome-c reductase catalytic subunit CYT1)
- ANIA_00471 (protein vcxA)
- ANIA_00501 (uncharacterized protein)
- ANIA_00713 (uncharacterized protein)
- ANIA_00938 (putative MFS quinate transporter)
- ANIA_00943 (F1F0 ATP synthase subunit g)
- ANIA_01109 (putative MFS sugar transporter)
- ANIA_01195 (H(+)-transporting V1 sector ATPase subunit C)
- ANIA_01211 (H(+)-transporting V1 sector ATPase subunit H)
- ANIA_01276 (sugar porter family MFS transporter)
- ANIA_01290 (Kha1p)
- ANIA_01523 (F1F0 ATP synthase subunit alpha)
- ANIA_01577 (putative MFS lactose permease)
- ANIA_01797 (sugar porter family MFS transporter)
- ANIA_01830 (uncharacterized protein)
- ANIA_01865 (putative MFS sugar transporter)
- ANIA_01889 (uncharacterized protein)
- ANIA_02288 (bifunctional K:H/Na:H antiporter NHX1)
- ANIA_02315 (F1F0 ATP synthase subunit beta)
- ANIA_02414 (protein ndiD)
- ANIA_02466 (sugar porter family MFS transporter)
- ANIA_02475 (putative sugar transporter mstB)
- ANIA_02544 (uncharacterized protein)
- ANIA_02584 (sugar porter family MFS transporter)
- ANIA_02585 (sugar porter family MFS transporter)
- ANIA_02601 (putative MFS maltose transporter)
- ANIA_02614 (uncharacterized protein)
- ANIA_02665 (sugar porter family MFS transporter)
- ANIA_02814 (putative MFS lactose permease)
- ANIA_02958 (putative MFS sugar transporter)
- ANIA_02974 (uncharacterized protein)
- ANIA_03088 (H(+)-transporting V0 sector ATPase subunit c)
- ANIA_03115 (sugar transporter-like protein)
- ANIA_03168 (H(+)-transporting V0 sector ATPase subunit d)
- ANIA_03199 (hexose transporter lacpA)
- ANIA_03204 (putative MFS alpha-glucoside transporter)
- ANIA_03220 (putative MFS quinate transporter)
- ANIA_03223 (6-phosphofructo-1-kinase)
- ANIA_03233 (sugar porter family MFS transporter)
- ANIA_03261 (uncharacterized protein)
- ANIA_03357 (sugar porter family MFS transporter)
- ANIA_03498 (putative MFS sugar transporter)
- ANIA_03515 (uncharacterized protein)
- ANIA_03836 (uncharacterized protein)
- ANIA_03990 (hexose transporter protein)
- ANIA_04148 (monosaccharide transporter xtrE)
- ANIA_04150 (putative MFS transporter)
- ANIA_04277 (sugar porter family MFS transporter)
- ANIA_04288 (putative NADH-ubiquinone oxidoreductase, subunit G)
- ANIA_04590 (putative MFS monosaccharide transporter)
- ANIA_04621 (uncharacterized protein)
- ANIA_04630 (sugar porter family MFS transporter)
- ANIA_04718 (V-type proton ATPase proteolipid subunit)
- ANIA_05029 (uncharacterized protein)
- ANIA_05050 (sugar porter family MFS transporter)
- ANIA_05067 (putative MFS sugar transporter)
- ANIA_05104 (putative MFS monosaccharide transporter)
- ANIA_05263 (uncharacterized protein)
- ANIA_05304 (putative MFS alpha-glucoside transporter)
- ANIA_05551 (uncharacterized protein)
- ANIA_05629 (NADH-quinone oxidoreductase subunit ndiA)
- ANIA_05734 (sugar porter family MFS transporter)
- ANIA_05821 (hydrogen/calcium exchanger domain-containing protein)
- ANIA_05860 (hexose transporter mstE)
- ANIA_05880 (H(+)-transporting V1 sector ATPase subunit F)
- ANIA_05917 (putative MFS alpha-glucoside transporter)
- ANIA_06077 (complex I 24 kDa subunit family protein)
- ANIA_06098 (uncharacterized protein)
- ANIA_06127 (uncharacterized protein)
- ANIA_06255 (cytochrome c oxidase subunit VIb)
- ANIA_06387 (MFS transporter)
- ANIA_06412 (protein xtrA)
- ANIA_06454 (uncharacterized protein)
- ANIA_06631 (F1F0 ATP synthase subunit d)
- ANIA_06669 (glucose sensor mstC)
- ANIA_06805 (sugar porter family MFS transporter)
- ANIA_06811 (uncharacterized protein)
- ANIA_06831 (uncharacterized protein)
- ANIA_06834 (putative MFS sugar transporter)
- ANIA_06848 (sugar porter family MFS transporter)
- ANIA_06923 (hexose transporter hxtA)
- ANIA_06986 (calcium/hydrogen antiporter)
- ANIA_07067 (uncharacterized protein)
- ANIA_07088 (uncharacterized protein)
- ANIA_07097 (putative MFS alpha-glucoside transporter)
- ANIA_07119 (uncharacterized protein)
- ANIA_07173 (putative membrane bound cation transporter)
- ANIA_07344 (uncharacterized protein)
- ANIA_07351 (MFS transporter)
- ANIA_07510 (hydrogen/calcium exchanger domain-containing protein)
- ANIA_07603 (H(+)-transporting V0 sector ATPase subunit c'')
- ANIA_07667 (sugar porter family MFS transporter)
- ANIA_07866 (putative MFS alpha-glucoside transporter)
- ANIA_07938 (sugar porter family MFS transporter)
- ANIA_08021 (protein vmaA)
- ANIA_08022 (uncharacterized protein)
- ANIA_08084 (sugar porter family MFS transporter)
- ANIA_08100 (cation:proton antiporter)
- ANIA_08112 (uncharacterized protein)
- ANIA_08130 (putative nicotinamide nucleotide transhydrogenase)
- ANIA_08219 (putative plasma membrane H(+)ATPase)
- ANIA_08347 (uncharacterized protein)
- ANIA_08394 (uncharacterized protein)
- ANIA_08400 (sugar porter family MFS transporter)
- ANIA_08448 (uncharacterized protein)
- ANIA_08464 (sugar porter family MFS transporter)
- ANIA_08467 (sugar porter family MFS transporter)
- ANIA_08737 (glucose transporter mstA)
- ANIA_08889 (uncharacterized protein)
- ANIA_08972 (sugar porter family MFS transporter)
- ANIA_09107 (uncharacterized protein)
- ANIA_09169 (sugar porter family MFS transporter)
- ANIA_09173 (uncharacterized protein)
- ANIA_09184 (sugar porter family MFS transporter)
- ANIA_09295 (uncharacterized protein)
- ANIA_09472 (uncharacterized protein)
- ANIA_10229 (complex I 30 kDa subunit family protein)
- ANIA_10305 (uncharacterized protein)
- ANIA_10626 (F0F1 ATP synthase subunit alpha)
- ANIA_10658 (uncharacterized protein)
- ANIA_10891 (sugar porter family MFS transporter)
- ANIA_11029 (uncharacterized protein)
- ANIA_11037 (uncharacterized protein)
- ANIA_11303 (ATP synthase subunit e)
- ANIA_11347 (cytochrome c oxidase subunit VIIa)
- ANIA_11444 (F1F0 ATP synthase subunit i)
- ANID_20000 (NADH-ubiquinone oxidoreductase subunit 4L)
- ANID_20002 (NADH-ubiquinone oxidoreductase subunit 2)
- ANID_20004 (hypothetical protein)
- ANID_20005 (cytochrome b)
- ANID_20007 (NADH-ubiquinone oxidoreductase subunit 1)
- ANID_20010 (ATP synthase subunit 6)
- ANID_20011 (NADH-ubiquinone oxidoreductase subunit 6)
- ANID_20012 (cytochrome c oxidase subunit 3)
- ANID_20014 (cytochrome c oxidase subunit 1)
- ANID_20017 (ATP synthase subunit 9)
- ANID_20018 (NADH-ubiquinone oxidoreductase subunit 3)
- ANID_20019 (cytochrome c oxidase subunit 2)
- atp4 (F1F0 ATP synthase subunit 4)
- atp8
- atp9
- fmqE (MFS-type transporter fmqE)
- hxt8 (putative MFS monosaccharide transporter (Hxt8))
- mfsA (glucose-inactivated glycerol proton symporter STL1)
- qutD
- rip1 (ubiquinol--cytochrome-c reductase catalytic subunit RIP1)

Genes annotated directly: involved in, IBA; IEA (8):
- ANIA_06232 (H(+)-transporting V1 sector ATPase subunit B)
- ANIA_05187 (putative Na/H antiporter)
- ANIA_01920 (putative plasma membrane antiporter)
- ANIA_05606 (H(+)-transporting V0 sector ATPase subunit a)
- ANIA_05083 (V-type ATPase subunit a family protein)
- ANIA_05035 (uncharacterized protein)
- ANIA_07250 (protein nha1)
- ANIA_04131 (uncharacterized protein)

Further genes annotated to more specific terms (4):
- ANIA_04297 (NuoB/complex I 20 kDa subunit family protein)
- ANID_20001 (NADH-ubiquinone oxidoreductase subunit 5)
- ANIA_11251 (NuoB/complex I 20 kDa subunit family protein)
- ANID_20008 (NADH-ubiquinone oxidoreductase subunit 4)
